microRNA set: sensory system development (GO:0048880)
Species: Rattus norvegicus
Database: miEAA, GO Annotations indirect mature

microRNAs (1):
- rno-miR-31a-5p
